Organism: Mus musculus
Source: CellMarker 2.0
Tissue: Bone
Condition: normal

Marker genes (2):
- Ly6a (lymphocyte antigen 6 family member A): experiment (PMID 33563697)
- Cd34 (CD34 antigen): experiment (PMID 33563697)

Cell type: Early mesenchymal cell, Bone
Papers: Activin A promotes the development of acquired heterotopic ossification and is an effective target for disease attenuation in mice. Science signaling 2021 (PMID 33563697)
